Organism: Gallus gallus
Source: Gene Ontology annotations
Aspect: molecular function
Evidence codes: IBA biological aspect of ancestor; IEA electronic annotation

Genes annotated directly (4):
- A0A8V1AEV7: enables, IEA
- COPS5 (COP9 signalosome subunit 5): enables, IBA
- OTUB1 (OTU deubiquitinase, ubiquitin aldehyde binding 1): enables, IEA
- SENP8 (SUMO/sentrin peptidase family member, NEDD8 specific): enables, IEA; IBA

GO term: deNEDDylase activity
An isopeptidase activity that cleaves NEDD8 from a target protein to which it is conjugated.
Identifier: GO:0019784
Synonyms: NEDD8-specific protease activity
Parent terms: is a ubiquitin-like protein peptidase activity
